Organism: Homo sapiens
Source: miEAA, miRTarBase mature

microRNAs (2):
hsa-miR-221-3p, hsa-miR-181a-5p

microRNA set: PCDHA13
